# SMYD1

Organism: Homo sapiens
Source: miEAA, NPInter mature

microRNAs (12):
- hsa-miR-3126-3p
- hsa-miR-4290
- hsa-miR-383-5p
- hsa-miR-665
- hsa-miR-1293
- hsa-miR-765
- hsa-miR-151b
- hsa-miR-4311
- hsa-miR-28-3p
- hsa-miR-3133
- hsa-miR-1910-5p
- hsa-miR-483-3p
